Z1.ppapa
Caenorhabditis elegans, WormBase anatomy annotations

post-embryonic cell of pedigree Z1.ppapa

Identifier: WBbt:0007655
Parent terms: is a post-embryonic cell

Genes expressed here (1):
- lin-12 (lin-12/Notch intracellular domain): WBPaper00002277
